microRNA: hsa-miR-655-3p
Species: Homo sapiens
Database: DIANA-TarBase v9

Targets supported by HITS-CLIP (58):
- ADPGK (ADP dependent glucokinase)
- AGO3 (argonaute RISC catalytic component 3)
- C5orf24 (chromosome 5 open reading frame 24)
- C7orf25 (chromosome 7 open reading frame 25)
- CASK (calcium/calmodulin dependent serine protein kinase)
- CELF1 (CUGBP Elav-like family member 1)
- CERS6 (ceramide synthase 6)
- CNOT1 (CCR4-NOT transcription complex subunit 1)
- CTNND2 (catenin delta 2)
- EIF1B (eukaryotic translation initiation factor 1B)
- EIF4A2 (eukaryotic translation initiation factor 4A2)
- ENSG00000256646
- ENSG00000272772
- ENSG00000285982
- EPHA5 (EPH receptor A5)
- FOXG1 (forkhead box G1)
- GOLM2 (golgi membrane protein 2)
- GOLPH3 (golgi phosphoprotein 3)
- GSK3B (glycogen synthase kinase 3 beta)
- LDB2 (LIM domain binding 2)
- LMBRD1 (LMBR1 domain containing 1)
- MACIR (macrophage immunometabolism regulator)
- MAGT1 (magnesium transporter 1)
- MAPK1 (mitogen-activated protein kinase 1)
- MLLT10 (MLLT10 histone lysine methyltransferase DOT1L cofactor)
- NAA15 (N-alpha-acetyltransferase 15, NatA auxiliary subunit)
- NSD1 (nuclear receptor binding SET domain protein 1)
- POLDIP3 (DNA polymerase delta interacting protein 3)
- PRRC2C (proline rich coiled-coil 2C)
- PURA (purine rich element binding protein A)
- RAB2A (RAB2A, member RAS oncogene family)
- RAB5C (RAB5C, member RAS oncogene family)
- RAP1B (RAP1B, member of RAS oncogene family)
- SAMD8 (sterile alpha motif domain containing 8)
- SCAMP1 (secretory carrier membrane protein 1)
- SCN1A (sodium voltage-gated channel alpha subunit 1)
- SENP6 (SUMO specific peptidase 6)
- SESN3 (sestrin 3)
- SETD1B (SET domain containing 1B, histone lysine methyltransferase)
- SKP1 (S-phase kinase associated protein 1)
- SLC24A2 (solute carrier family 24 member 2)
- SLC25A32 (solute carrier family 25 member 32)
- SLC38A2 (solute carrier family 38 member 2)
- SLC44A1 (solute carrier family 44 member 1)
- SLC4A4 (solute carrier family 4 member 4)
- SNX30 (sorting nexin family member 30)
- SPIN1 (spindlin 1)
- STK33 (serine/threonine kinase 33)
- TM9SF2 (transmembrane 9 superfamily member 2)
- TM9SF3 (transmembrane 9 superfamily member 3)
- TRIM2 (tripartite motif containing 2)
- TRIM24 (tripartite motif containing 24)
- TUT4 (terminal uridylyl transferase 4)
- UBAP1 (ubiquitin associated protein 1)
- UBR2 (ubiquitin protein ligase E3 component n-recognin 2)
- ZBED6 (zinc finger BED-type containing 6)
- ZMYND8 (zinc finger MYND-type containing 8)
- ZNF512B (zinc finger protein 512B)

Targets supported by Luciferase Reporter Assay, Western Blot, qPCR (2):
TGFBR2, ZEB1

Targets supported by Western Blot (1):
CDH1

Targets supported by qCLASH (1):
- EIF4H (eukaryotic translation initiation factor 4H)
